6-Mercaptopurine
Homo sapiens, Harmonizome dataset CTD Gene-Chemical Interactions

Link: http://ctdbase.org/detail.go?type=chem&acc=D015122
Set type: chemical
Association: gene-chemical associations by manual literature curation
Measurement: association by literature curation

Genes (18):
BAX, BCL2, BCL2L1, CASP3, CD28, GAPDH, GSTM1, HLA-DQA1, HLA-DRB1, MAP2K1, NFKB1, NUDT15, RELA, SLC22A8, TPMT, TYMS, VAV1, VDR
